# RUNX1 21571218 ChIP-Seq MEGAKARYOCYTES Human (part 2 of 2)

Organism: Homo sapiens
Source: Enrichr library ChEA 2022
Set type: target genes near binding peaks of a transcription factor in ChIP experiments
Resource: https://maayanlab.cloud/chea3/

Genes, continued:
TPST1, BLM, BRPF1, CATSPER1, RAD52, MGAT3, GLS, INTS10, MAP1LC3B2, CALM2, PNPLA7, DGKA, SGMS1, ZNF8, ZNF398, DCLRE1B, SLC15A4, PRDM15, GPD2, DSCAML1, ITPK1, GGT1, CLDN23, SETX, EFNA1,
FAM53B, HSPA8, TUBGCP2, SH2B3, LRP12, ATXN1L, GCNT2, THBS1, TNFSF10, RYBP, CDC37, MARCKSL1, FIBP, HNRNPUL1, USF2, SLCO2B1, CRTAC1, FAM20B, ABCC4, CYP20A1, PSMD7, DAG1, KLHL2, MMAB, WWOX,
REPIN1, COL9A2, NDUFS3, WDR27, SHC3, XRRA1, AGBL5, HSPA13, HEMK1, NEU4, TIMP2, CAPNS1, SOCS1, ABR, MTTP, LEPR, OTOF, ATP6V0B, CALB2, FBXO31, CD300C, KSR1, LARP4, TRIM58, POLI,
TAF1B, DDHD2, ANKAR, RABL2A, TNIK, CMKLR1, CA7, FAM168A, IPO9, BEGAIN, CCNL1, GNA11, FBXO24, S100A6, HSF2BP, SOST, TCERG1, CFLAR, NOS1AP, CIC, CDT1, NDUFB1, DAB2IP, ARPC5, PGM2,
SNURF, LDLRAD3, FSTL3, NDFIP1, TCEA3, SNRNP200, SAMD12, CDC25A, GPR20, TNIP3, MEGF10, GNG4, MAGEA9, IRF1, NUTF2, CEBPZ, KIF11, STMN3, MEMO1, MSRA, TRNT1, HCST, DNASE1L3, LSM4, CASP9,
PTPN4, POLE4, VRK2, ZNF487, CHKA, MGAT2, OPN1LW, HARS2, ANGPT1, EPHB4, MGST3, CACNA2D4, MIDN, MAP9, SQSTM1, LEMD2, SND1, MYOM3, SLC16A3, CSE1L, PGS1, CALY, JARID2, ADM, ELMO1,
NEK3, GP6, GALC, REXO2, ELAVL3, PIK3CB, GRHL2, MTAP, SPAG4, ZFAT, TOMM20, DDX50, UNK, SLC2A6, SASH3, CYB561D2, RAB24, SLC25A38, PEG3, CDCA7, KRTCAP2, CUEDC1, PCGF6, VPS36, RPL22,
CDC16, STAT6, INPP5F, THAP7, TEC, PCID2, TTC19, MITF, GMNN, RARG, IFFO2, RAD1, PDXDC1, PDE8A, UBE3B, VAMP2, SUPT3H, MDGA1, RBL2, RDX, PAK2, MANSC1, MRPS17, CPNE2, SSNA1,
DPEP2, BAIAP3, SLC35B1, SAMD13, NEB, ZNF383, PPP2R5B, CBX4, GTF2B, DRC2, LACTB, C2CD2, DUSP6, SURF4, DLG4, RTN4, SP4, L3MBTL2, CELSR1, CCDC91, SDF2, VASP, RCOR2, CCDC12, COQ2,
POFUT2, PPP3CA, TKT, GBX1, ARID1A, APOOL, HEATR5A, FEV, TADA1, BTBD9, ARL8B, CHD2, PMPCA, DBP, CTU2, NECAB3, SOX8, ARHGEF1, WT1, GSR, CDC42, FAM107B, LIMD2, PIK3CD, LMO2,
EIF4A1, TRDMT1, ZDHHC3, TUBB2B, ERH, MMP8, GRIN2A, LILRB3, NFE2L2, CASC3, RAN, SPSB2, CEP250, FOXJ1, FAM9C, KCNF1, RSBN1, TBX21, ATP6V0A2, GSN, MGAT1, RGS12, NFKBIA, SMCP, KIAA1586,
IFNGR1, RYR1, AKIRIN2, DSTYK, SNAP91, NFATC2, PJA2, TREM1, SGPL1, FIS1, CAP1, SLC12A6, TRMT6, CDC26, DNAJB6, PDZD2, MMP24, WNK1, RNFT1, PEX6, AKAP8, ZFYVE27, HEY1, METTL9, SEC14L1,
SEMA6A, STRBP, SLIT3, RUNX2, PELP1, LDLRAP1, LTBP4, MYLK, TMX4, FBRSL1, ELK3, TMCC1, MRPL40, CCR8, SLA2, MYH11, EFNB3, PDE4A, KDM6B, CD14, ST18, CCDC102A, SF3B2, GLRX, CYTH3,
SIPA1L3, FBXO15, ASGR1, PHACTR3, DUSP28, TXK, CLDND2, ERLIN1, RAC2, EPCAM, PPIA, CRIP2, VPS41, EPHA8, TCF12, NPM1, C1GALT1, SMARCAL1, NUDCD1, NUP214, TCEA2, RANGAP1, UIMC1, PSMA3, RAP2B,
PTTG1IP, AKAP13, MRPL16, EXOSC5, GPN1, NFATC3, TADA2B, RAD23B, SLC6A13, PTPN18, PRDM11, HAUS3, PIK3AP1, PPP4R1, SH3BP5, PFKFB3, BCS1L, SACS, USP20, EHBP1L1, AFF4, SIRT6, DLC1, CACNA1I, DDX24,
TREH, RHBDD1, CDH7, BUB3, PMM2, TP53I3, TIPARP, EDEM3, MAFK, LRRC25, PITPNM2, TPD52L2, ZNF207, NUP210, NDRG4, KCNH2, LTBP3, RFK, GPKOW, RUNX3, INSC, KAT2B, TAGLN2, ZNF573, NPPB,
PLAUR, KLF12, UXS1, NRIP1, EGLN2, TWF2, LRCH4, PHF21A, KBTBD4, TFB2M, COL18A1, GPA33, CD163L1, USP28, GJD3, MORF4L1, ADI1, DDX47, KIF6, PARP6, ADCY4, SPRY1, RICTOR, IRX4, TTC7A,
FAU, HBP1, PAK1, ZMYND8, RANBP2, CLDND1, CHRM3, PTGES, CELSR3, PTPN22, CTSD, SPMIP8, CAPZA2, ARID2, CD5, NDUFC2, NLRP6, MCFD2, MAD2L1BP, PER1, PLAC8, CALM3, SLC39A13, TPTE2, ALDH9A1,
TBC1D5, INSM2, TCP1, BUD31, PIP4K2A, ANKRD23, TM4SF4, TAS2R39, ZKSCAN1, RCAN1, WTAP, ZNF335, CCDC97, MAZ, PSMG1, LNX2, DLAT, PTPRH, HSP90B1, TFB1M, ALPK2, TPSD1, CALHM2, KLF16, ZNF500,
ZBTB1, CDCA8, CHST13, GMPR, LCN12, UPF2, UBR4, SYMPK, SDC3, ZNF143, FTO, CRYGD, PIH1D2, DBI, SACK1F, RDH13, TMEM68, LMBRD2, FANCC, TXN2, ZSCAN2, PTEN, ARL6IP6, AMDHD2, MRM1,
STK39, FASTKD1, NLRP3, PTGDS, GP1BA, LRP1, CD34, HS6ST1, TRIM48, SBF2, EPHA1, ARHGAP4, ACY3, SYT8, CST4, ZNF160, LYZL2, NPAT, LAMP1, GAD1, EIF4E, OSGIN2, NGFR, NFKB1, DCLRE1A,
FZD1, ZSWIM6, TOMM40, MRPL23, ZNF438, FRMD4A, MLLT3, MCM7, SPINK1, TCTA, LOC391322, VAPB, TRIM35, ZNF518A, MAF, EPM2A, STK38L, SIRAL2, PCBD2, TPRG1L, DTWD2, BCL9L, ZCCHC24, CHST8, MPG,
SERTAD1, ST3GAL1, ESRP2, MRPS23, PRPS1, FRMD8, TTYH2, IMPDH2, MXI1, EPS15, HES5, MBD3L1, CTR9, RNF216, CHPF2, FTH1, HPS4, PPP1R3B, TMEM208, ARL4C, LRFN3, RCOR3, RBPMS, CLDN9, ST6GALNAC1,
RASA3, SYN3, NOTCH3, SELP, RTN1, ADAM30, SASS6, DERL2, MAPK6, FOXK1, RCN2, FPR3, CCIN, CASKIN2, EIF4ENIF1, NME6, E2F2, SLBP, ZNF184, SLC25A40, RAB10, PRX, WDR4, SLC30A1, SHISA4,
SLC9A3, WWTR1, BAALC, TSPAN4, AHCYL2, MXD1, XDH, FAM13B, SNRPD3, SBNO2, FAR2, ANKRD16, DHX34, PDGFB, PA2G4, KIAA0753, DYNC2H1, SH3BP2, EXOC2, SYNPO2, HERC5, GNAI1, SURF6, CHI3L2, CCT3,
NDUFB5, MAF1, PRAM1, MDH2, BCAM, DBNL, TMEM87A, PIK3R3, PARP1, IFI6, PLEKHM3, AGL, ZC3H14, MTSS1, VSX1, ATAD3A, ZBTB10, GM2A, SLC11A1, IFT81, SNX29, KCNIP2, VAMP1, DCBLD1, APBA2,
ACSS1, FHOD1, GRAMD4, SKA2, SPATA4, VRK3, CREM, PARD3B, CALCOCO1, S100B, RPS25, CLMN, C9, ANKRD52, PSIP1, SCAF1, CIDEB, HNRNPH1, GCLM, MAPRE2, ZDHHC13, GNA15, IL3, GSTK1, THAP2,
SLC27A4, GPR137B, FCGRT, ERF, ANKRD45, ABLIM2, NCAN, SLC44A3, CISH, IL17D, MX1, RBM15, TUBA1A, DHX37, ZHX2, CPSF7, CSF2, CLPB, RGS14, PNMA1, SELPLG, SLC39A6, SLC25A19, IL22RA2, CRYAA,
CCNI, BLZF1, ABHD12B, PARP4, MCTP2, B4GALT1, DDIT4, FAM162A, KAT5, ZNF584, RNF19A, GLI1, MAML3, ACSL3, ADO, OCA2, USP30, POLE3, ADAT2, TRAFD1, ANK1, IRF2BP2, GALNT2, HIVEP2, NDUFA12,
REV1, HSF5, SERINC2, LHX2, HBS1L, ANXA6, SLC22A11, FLCN, SMYD3, MSMB, TMEM72, IKZF1, IGFBP4, EEIG2, PRAF2, SNTG2, PGLS, FGF5, HEMK2, DNAH2, RNASE6, PRELID1, SYT12, EML6, FLT1,
PICALM, FBXW5, BMF, RCC2, PDAP1, NLGN1, SYT6, SEMA3D, CCDC15, MYEOV, ERGIC1, ALG6, CPAMD8, CAPG, TM9SF2, TMED7-TICAM2, ZNF557, TMCC2, PAEP, NFYB, THAP10, PIM1, MRPL53, ACY1, GLUD1,
GSDMA, NOC2L, ASS1, PLS1, ACER2, ATG9B, TRPC4AP, ZSWIM7, EIF4E2, UBAP2, ZNF251, RHOBTB2, TRIL, PTPN23, RPL7, ZNF460, FXR1, EDC4, WDR24, USP45, FZD5, FBXO2, RNPS1, LUC7L2, IGF2BP3,
CAMK2B, SLC39A9, RTEL1, ARHGAP18, ZNF33B, DBNDD1, DLGAP2, MYL3, BRIX1, ZDHHC19, ATF7IP, ZNF837, UNC13A, POLRMT, ITPKA, SLC19A1, ENO1, UBE2B, IFIT5, CENPF, PKP4, TRIM13, SPI1, MDH1, PGBD2,
ZNF395, ENOX1, SUMF1, CDC6, SUB1, ZNF326, NHSL2, GEMIN4, RPS26, SLC9A1, SESN3, TMED10, MGAT5, NUF2, SYN1, TXNDC11, SLC35B4, SLC12A9, GORASP2, NUDT15, NRF1, XPA, NOG, STAT1, FOSL1,
MAPK1IP1L, PRF1, MPHOSPH8, ERCC5, CYP2F1, SLC25A33, GMCL1, PPP1R12A, RIOK3, ARMC5, ZNF341, DNAJB12, YWHAQ, ICAM2, GRM8, CD1D, GOLGA3, STYX, ZNF513, TMEM121, MACROD2, CYB5B, LYRM1, MOGAT1, CCDC63,
TBCD, STK24, UCP2, CIAPIN1, SLC29A1, RNF24, IPCEF1, KCTD21, USP32, PFN1, TFRC, TRPC1, ARMC2, EFHC1, MLEC, TCF20, ILKAP, EGR3, CLASP1, CALHM3, SRP14, POU2AF1, QTMAN, CTNND2, PPCDC,
PTPRE, POLR3K, KCNAB2, BIRC5, CBY3, RRP9, RNMT, ANKRD12, SDK1, LCE6A, PRKAG1, ABHD3, TTC14, RAB7A, FGF8, RASA2, USP42, INO80E, USP14, FOXI1, SH2D3C, TMEM120B, UBE2D2, CXCL12, SLC35E3,
BCL2L11, SLC35C1, HDAC4, RAD54L2, FOSB, COL22A1, NQO2, EID2, SQLE, IMPA2, TM4SF20, EXD2, STOM, RPS19BP1, CD164, CLDN12, RANBP6, EI24, ZNF329, NTRK1, NDUFB9, DTD1, FER1L6, GHR, NDUFS4,
COL4A2, RUNDC3A, CPNE4, ANKLE2, TMEM115, PEF1, RPE, BIN2, TPSAB1, SNAPC2, CD47, PTPN11, SSH1, RAMP3, RASSF5, HCK, MICAL2, ZC3H4, FAM135A, RD3, KIF13B, KCNH1, APLP2, MYLK2, LDHB,
MADCAM1, MLX, ING1, LGALS1, CNNM2, RPL13A, CCDC50, MAN2B1, DLX2, COBL, NOAZFP, LYL1, PTPRF, SDR9C7, CD96, GEMIN7, GOLGA7B, FHL2, TAF12, TMTC2, SLC48A1, ELF2, BAD, MEOX1, HOOK2,
CRYL1, FAR1, PDE12, OR51M1, FBXL22, FLNB, NBPF10, GPN3, CLVS1, MYT1L, LEPROTL1, EARS2, LSM14B, SHH, TTLL1, FAM3C, FXN, TRAPPC9, CHD9, C1QTNF9, HS3ST3B1, LOXL3, BMS1, ARHGEF18, EED,
SLC35A5, NYNRIN, CENPQ, SLC25A3, DYNC1LI2, RB1, TLX1, FCRL6, ZBTB46, CENPP, HIP1, NCLN, JDP2, SERF2, INTS9, LTA4H, NBR1, VPS37B, POLR2B, PRKCZ, IMPDH1, STK16, G3BP1, YPEL3, MORC3,
LGALS12, ATP6V0A1, PDZD4, STT3B, CAPN7, DOCK6, MAPK8IP3, EXD3, CPB1, PCSK6, DNAJC7, ME1, RASGRF1, NUCB2, PTPN1, RAD50, SNX5, DHX8, MED7, TANC2, POLG2, DNAJA3, PRPF31, NCF4, NUDT19,
CDKN1B, GEMIN5, ACSL5, AMZ2, DNM2, CCDC88A, IGDCC4, TTC36, LYNX1, GNAQ, UAP1, UBAC1, SUPT6H, RAP1B, GLG1, TMEM41A, BICD2, RHBDL1, GNAL, ADCY3, FXYD2, MRPL11, LFNG, CASP2, MLLT1,
ABHD2, CHPF, ST14, ZNF586, YDJC, FFAR2, FBXO4, PAQR5, DNAH17, MIA3, MOV10L1, MEX3C, ZIM2, IFT70A, MYPOP, TUBB2A, SIGLEC10, TTYH3, TMX1, E4F1, ASXL1, CLEC18B, KISS1, UNC5CL, LRP3,
ZNF589, ANAPC2, RPAP3, GCNT1, PRLH, TNRC6C, TOP2A, ZNF334, NUBP1, PCDH1, POLR2I, SF3A3, ZNF569, ASPH, LSM10, CACNA1C, LASP1, PRTFDC1, ACAD9, ARAP1, CTTN, ZMYM6, ITK, ZNF442, DHRS3,
IFITM3, DUS3L, TTC33, HEBP1, HELQ, BCL7C, PRR5L, HSPA4L, SHF, APOBEC3B, UROC1, ZC3H12C, PBX4, TIMM44, PELI2, HBEGF, CALM1, SCARB2, GRPEL2, KRT16, BAX, TUBGCP3, MRPL54, EIF2B5, PROK2,
PRSS35, MC1R, RAB3D, PPM1H, ARRB2, CITED4, COX5A, GNLY, PTP4A1, RABGAP1, STIL, CEP350, TMBIM4, ANKRD54, SDHB, ELL, HCFC2, ZNF426, ICOSLG, NKAIN1, TEX10, ACSBG1, TGFA, MYL6B, PPFIA1,
PELO, HTRA3, NCOA5, TCP11L1, UBLCP1, B9D1, ARPC2, ASNS, CDCP1, IL12A, ARHGEF12, FHIT, SPIRE1, TSEN15, TRIM2, TRIM8, ABCC5, RELL1, SSR3, SUDS3, TMSB10, TNFSF11, STX3, GOLGA5, BRAF,
APLN, VDR, PCNA, ARHGAP28, SMARCC1, ARRB1, FAM120B, ZNF69, FGD4, MRPL14, ZFP36L2, FRY, MAP2K3, KCTD7, KIF9, VPS53, CD58, ATXN2L, SUSD3, AAK1, ADARB2, HDAC2, TMEM170B, ZNF470, CNOT4,
FNIP2, GADL1, BRI3BP, SLC22A23, ZNF133, CHD6, RARS2, VPS29, UBE2F, NLE1, PRMT7, POLE, ADAMTS16, ACAT2, ALDOC, PINX1, RPS8, SLC28A3, CDK4, TBXAS1, CDC42SE1, NOC4L, SPAG9, NF2, VDAC2,
ORAI2, SLC27A6, TLE2, SNX30, CHST11, PPRC1, CRK, CHGB, RPIA, ZBP1, MECP2, EEA1, TNFRSF14, CIAO1, ZNF558, PPARGC1B, AHRR, AKR1B1, NDST2, SCRN1, USP37, AMH, ADRB1, CHD4, USP3,
NOP10, DOCK5, NAV2, SPCS2, CPEB4, DCLK1, PGM1, CA5A, PRICKLE1, FOXN3, RNF130, FRMD3, ANKFY1, DMXL1, CD7, ZNF148, TNRC6A, TTL, POLR3B, FBXO45, TRPS1, FBXO32, SLC4A1, SLC35B3, RRM1,
TSSC4, CAB39, AFTPH, NUP98, UBA2, BACH1, FADS1, SCYL3, CPLX1, CCDC59, EFNA3, RRP1, NTN1, SPR, PHTF1, EIF3A, MRPS27, OSBPL3, NAV3, DIS3L2, XPO6, TK2, SYT11, SMPD3, KCTD20,
RTN4R, ATP12A, MBNL2, PEX7, RPA3, GDI2, SLC12A8, CABIN1, GATAD1, SYNRG, TOP1, SORL1, SLC7A10, LSG1, MRPS34, FZD7, LOC728743, TATDN3, LIN9, LGI2, PWP2, FOS, TRIM38, NGEF, SLC16A5,
ICAM1, LPIN2, FOXO3, DNMT3A, AKAP7, SEL1L, FTL, MVD, CALHM1, BOK, EWSR1, ADARB1, PSMD12, RCHY1, ELOVL6, SIGIRR, LYN, TMEM201, BBC3, SEC14L2, SEPSECS, PUM2, ZNF23, AGTR1, THBS2,
SIK1, NUP153, CRNKL1, EIF1B, OMA1, FABP6, PSPH, CFL2, ORMDL3, TTLL11, ZNF469, CLYBL, IRS1, GRIN3A, MKLN1, ELF4, SEMA7A, OSBPL8, DRC10, LARP1B, IL12RB1, PPP1CB, ING4, CD69, GALNT14,
MAGEA8, RPS7, COX6C, ARFIP1, PPP1R9B, BBS2, FOSL2, TFF3, CXXC1, HDDC2, B3GNT2, MSL2, DENND1B, ZNF532, PLEKHG6, CNOT2, RGS6, ZFPM1, ANAPC5, IMP3, DAD1, FOXM1, BST1, PRPF4, GBA2,
FGR, CARD11, BZW1, OGDHL, IL6R, MYL12B, RHOT1, ITPR3, RERE, PSMC5, RWDD2A, ADPRHL1, DCAF5, ANP32B, SEC14L3, NHERF1, ZNF287, UGCG, FBXL14, ARRDC2, HNRNPD, GTF2H1, UST, KLF15, ZNF33A,
FEZ1, CDC37L1, FANCM, ZBED4, DIAPH1, GTF2I, ESCO1, GGNBP2, XKR5, LMF1, HPD, ELL3, ARFGAP2, BUD13, SNAPC3, JAG1, TBKBP1, ENOSF1, ITPRIP, AZIN1, ACTB, INTS7, LMOD1, EVI5L, NEIL1,
CHST1, NUFIP2, MYB, ANO6, KDM1A, PMS1, WDFY2, ZNF384, GALM, GPR68, CEBPD, RFC2, RREB1, NUB1, IRAK1, TMBIM6, LBR, VAV3, ATP10D, MEF2A, CDH22, CCDC112, DMTF1, TSPAN18, MTF2,
DENND4B, ZFAND3, ZNF664, PACS2, CNTLN, SYAP1, ATP2A2, TIGD6, SPG21, MOAP1, ING3, FNDC3B, SFXN2, KIAA1217, SLC44A1, GLUL, MEX3B, ZC3H10, ERC1, FOXJ3, ETV6, MNS1, CYTL1, PDSS2, FAM53C,
ALDOA, ACCS, WDR6, ATAD2, NOS3, TRMU, SIGLEC5, MSN, TMEM37, PLEKHA2, DSC1, ME3, BNIP2, NEK8, XKR6, ATP2B2, MYO9A, PLCE1, TSPYL1, ELOVL5, IVD, CDK5RAP3, OGDH, STAP1, KLF13,
RAB14, ARL4A, LY6E, PTMA, KCP, GSK3A, ARID1B, ZNF37A, XKR9, WASL, IL4R, CUTA, KIF21B, ENPP6, PHACTR2, RLIM, CLCC1, ATP6V0A4, GNRH2, OSTM1, RFX7, ASXL2, PCBP1, POU6F2, RGS3,
MDN1, TTC5, RBPJ, ANO10, SHISA7, MRPS22, RBM5, PPT1, EGFL7, ST3GAL5, KRTDAP, POLR2E, SHE, TMEM38A, CYLD, STK11, FAM149A, TRIM41, UNC119B, DNAH10, USPL1, COL6A2, BATF, CCDC54, MYLK4,
SCAMP3, RPS5, GIPR, CKAP2, VAPA, CELA3A, HECW2, KRT14, PHF7, FBXO16, TIMM17A, SUPT4H1, PITRM1, CYP51A1, SAA4, ETS2, NSD1, UCHL5, KPNA3, LBX1, DDX49, CTNNBL1, SNRNP70, AATF, RAD9B,
SPG11, AIFM2, CHD8, RIF1, A2M, NEURL4, LY6H, MRPL36, RASSF3, NSMAF, SH2D6, GSPT1, NFAT5, IFI27L1, FAIM2, MIF4GD, ASB13, MAL, PREX1, KCTD6, TBPL1, IQSEC2, STYXL1, TDRD3, BCKDHB,
YWHAH, ZNF408, MLC1, TH, DBF4, DYSF, PLBD2, ASB10, EGR1, PKIG, RNF170, LONRF1, SCRIB, RYR3, TLN1, HYAL3, ZNF75A, SP3, PPP2R1A, TGFBR2, MLN, COPS4, DAP, CMBL, GYPE,
TSC22D2, GREM2, PEMT, RNASEH1, LINGO3, HYLS1, SCT, PPP1R13L, GCOM1, SLC35D3, MED21, EXOC7, STRADB, OR2V2, ECSCR, FOXK2, DERL1, NDUFV3, ADCY1, OSBPL5, SYNJ2, OVOL1, SNRPB, RPS23, PAFAH1B3,
APOBEC3C, SOCS2, PPP1R14B, SAMD4A, KRAS, PTP4A3, RPL31, TRAK1, VAV2, GINS3, ZNF318, ARHGEF10L, MCM8, RAB33B, NOD2, KCNS1, JAGN1, NDUFA10, GPBP1, NID1, ANKIB1, EXOC6B, STARD3, LIG1, BTG4,
RBM28, LPAR1, ZFPM2, ATF1, RPL4, NRTN, GNAI2, RASD2, KIF18A, POLR1A, TRPV6, PDIK1L, RNF34, RNF4, TMEM79, CLINT1, RAB4A, CRIPT, LNX1, C1QB, DDAH1, SRP9, PLD3, GNA12, UBIAD1,
FAM168B, RNASE3, APOL2, ACTN1, METTL8, STXBP3, PDP1, CARM1, EPC1, LRRC27, HNRNPUL2, GZF1, HMGA1, SERGEF, DEAF1, PC, YWHAG, KCNE2, ZCCHC2, CENPT, CD44, WDR41, REEP3, GTPBP8, VAV1,
CXXC5, FGGY, UBL7, MRPL47, PRKG1, SNUPN, HERC4, FIBCD1, ZNF292, SPIN1, TMEM59, RNF149, LRPPRC, KCTD16, SDF4, AKAP1, SEC23IP, MESP2, RPS16, TUBAL3, PVALB, SF3B5, DHX36, TBC1D1, PIGZ,
TMED9, MIB2, CLDN14, TSEN54, CCNT1, GRK4, CDCP2, BCOR, RBM6, KLC1, SH3TC2, PPIF, NBPF1, ABHD5, P4HTM, MTUS2, TNFRSF9, KEAP1, RIN3, RPS3A, TSPAN32, RBM14, SMAD4, GGPS1, GMFG,
CAMK2G, CTH, HSPBP1, INA, GTF3C5, NIN, LUZP1, ZNF566, PRR7, KLF10, RSPH1, MLLT6, AEBP2, ATOH8, TOB2, TXNDC15, CCPG1, TUBA1B, GOLGA8B, DNMBP, COQ10A, SLC38A10, DDX42, AGRN, RPL15,
RGS1, PROC, POMC, TMEM167A, ACSF3, ZNF200, UBE2Z, DNAJB1, AZGP1, RNF121, RBM17, DUT, DUSP5, NAGLU, TPCN2, TP53BP1, SIT1, CSF2RB, ZNF333, DEF6, TMEM43, B3GALNT2, NT5M, ALG3, RBM15B,
GPR135, RAPGEF1, PTPN6, WNT5B, FER, PWWP2A, UBXN4, GFI1B, SP5, HMG20A, SCML2, AP2S1, SH3GLB2, PEX3, WASF1, WDR81, CEP63, LEKR1, FAT2, XPC, OSBPL6, IMMT, KLHL31, THUMPD3, APOBEC2,
COL24A1, FBXW8, ODC1, LONP1, MGA, TMPRSS13, HMGN1, CHCHD1, SKI, TNFRSF10C, NUDCD3, ZNF791, TRMT1, KHDRBS1, LGR4, TMEM71, SPOP, ARHGEF2, TTLL12, TOE1, VKORC1, CHCHD6, STXBP2, ASF1A, RNF139,
HIRA, CRHBP, SNAI3, ANKRD50, APBB3, COL6A3, IGF1R, ZNF541, CST3, IL10, HIVEP1, NPEPL1, PPCS, RPL37, PDE4D, MAGEF1, ATF2, TMEM187, EYA3, TTC38, TTYH1, ZMAT4, C1RL, OGFOD2, STX11,
LRRC8C, MRPS11, MATN1, WEE1, STOML1, EDEM1, RHOF, KLRD1, TRMT2A, ZBTB37, PACS1, CTBP1, UBE2S, SNPH, CRYBG3, CHCHD2, MTG1, RILPL2, MCOLN1, MMP11, ANXA3, STX18, ITGB2, MRPL13, DCP1A,
ZDHHC11, COQ7, GPR148, ARHGAP22, ARNT2, PSMG4, GIT1, TNFRSF10B, SVIL, TESC, AGRP, JMJD1C, PRKAR1B, TMEM42, NDUFS1, TALDO1, IL10RA, CACNB2, LOXL1, SECISBP2L, GHITM, PGAM5, NEURL2, DFFB, AKR1A1,
MRRF, BLCAP, INTS12, CD3E, ZNF416, RABGAP1L, STAU1, HARBI1, ANK2, STAB1, RFESD, ABCF2, PARK7, DFFA, ERP44, CD38, RBL1, TMEM52, FBXO38, SMARCA4, FAM161A, FAM117A, BCL9, MYO18A, DUSP4,
TACC1, GDF15, MED25, CLN5, RASSF1, SETMAR, CD86, ZNF653, ZNF561, PCM1, GPIHBP1, RNF138, MTMR4, HSD17B12, DDX11, POMT1, HPS3, TRIM63, ULK4, USP1, IFT70B, ETV3, BRMS1L, LGMN, POTEA,
MRPS26, NPM3, MYO1F, RNF126, CD9, IFT56, PYGB, ANKMY1, NUP35, GTSF1L, EMP3, POMP, ST3GAL3, VCL, DLK1, ASGR2, INPP5B, PACSIN2, TPM3, WRNIP1, COL23A1, AP2M1

Study: PMID:21571218
